Gene set: neurotransmitter transport
Species: Homo sapiens
Database: Harmonizome dataset GO Biological Process Annotations 2025
Description: The directed movement of a neurotransmitter into, out of or within a cell, or between cells, by means of some agent such as a transporter or pore. Neurotransmitters are any chemical substance that is capable of transmitting (or inhibiting the transmission of) a nerve impulse from a neuron to another cell. (Gene Ontology, GO_0006836)
Link: http://amigo.geneontology.org/amigo/term/GO:0006836
Set type: biological process
Association: gene-biological process associations from curated gene annotations
Measurement: association by literature curation

Genes (47):
ATP1A2, BRSK1, DVL1, GRM4, HRH3, LIN7A, LIN7B, LIN7C, NRXN1, NRXN2, PDZD11, PPFIA3, PTPRN2, SH2D3C, SLC17A6, SLC17A7, SLC17A8, SLC18A2, SLC18A3, SLC1A1, SLC1A2, SLC1A3, SLC1A6, SLC1A7, SLC22A1,
SLC22A2, SLC22A3, SLC28A2, SLC29A1, SLC29A2, SLC29A4, SLC32A1, SLC38A1, SLC38A2, SLC5A7, SLC6A15, SLC6A16, SLC6A2, SLC6A3, SLC6A4, SNAP25, SNAPIN, SNPH, SYN2, SYNJ1, SYT1, UNC13A
